Transcription factor: ZNF254 (zinc finger protein 254)
Species: Homo sapiens
Database: ChEA3 tissue library, pancreas
Content: genes co-expressed with the factor in samples of this tissue

Co-expressed genes (300):
ZNF93, SERAC1, DCUN1D3, ARIH1, SPATA6, OFD1P17, HS3ST3B1, ERBB4, RAD51AP1P1, CTD-2538A21.1, OTUD4P1, USP44, KLLN, ZNF876P, MARVELD2, IL5RA, ZNF66, RP11-792A8.3, AKAP17BP, NDUFB4P2, WIF1, FAM76A, ZNF285, OR2H2, AC017078.1,
GRM3, MTND2P40, CRB1, RP11-503N18.5, PPIL6, RP3-341D10.1, EFR3B, ENO4, SENP2, RP11-420K14.1, ZNF723, GCM1, ADNP, SHLD2P2, CMB9-14B22.1, ZNF578, DASS-23B5.1, AC090453.1, LMO3, ZNF72BP, ATP8A2P2, RP11-104C4.6, UBTFL9, RP11-548N1.1, GPR85,
ERHP1, PDGFA, MTND5P21, CTD-3233P19.8, DNAJB5P1, SYT14, TTC39C, UBE2NL, ZNF92P2, RPL22P18, MARK2P8, RP11-43P5.1, SDHCP4, CTAGE12P, CDC42SE1, ABC7-42418200C9.1, NPM1P14, CTD-2062F14.2, BAG4, ZNF284, RPS3AP46, AC004386.4, KRTAP5-4, SDAD1P2, RP13-383K5.4,
RP11-307L3.2, AC025263.3, HMGN1P14, EMX2, EYA1, CTD-2299E8.1, RP3-455H14.1, CDY7P, RP5-928E24.4, RP11-113I24.1, BRD7P1, VEZF1P1, FUCA1P1, RP11-531F16.3, RP11-638L3.4, RP11-159K7.1, RP11-480O10.2, GNAQP1, FGF8, HTATSF1P1, OR7E55P, ZNF736P11Y, VN1R8P, RP5-964H19.2, PPP1R12BP1,
EIF2S2P5, SEC63P2, RP11-347H15.2, RP11-266E8.2, ZNF100, GBP1P1, UBE2HP1, AK6P2, PRAMEF17, RP11-329N22.2, MTHFD2P1, RP11-350G24.2, SLC25A48, DR1, RP11-534I8.1, RP6-159A1.2, PPM1N, MSX1, TPT1P11, PSMC1P3, CELF5, RP11-474L11.5, RPL7AP69, RPGRIP1, CDKL1,
AC008686.1, LARP1BP1, TSPY5P, BCDIN3D, RP11-93O17.2, MTATP8P2, RP11-1217F2.22, RPS5P7, MYOG, INTS6, CYCSP35, RP11-382J24.2, AC073055.2, FARSBP1, RP11-472B18.1, UBTFL11, MTND1P14, LYPD4, AC004938.5, SCUBE1, RP11-628J14.1, AC091493.1, SLC35G3, CCNL2P1, OR8B5P,
RP11-703I16.3, RPS2P45, CD3G, AC073264.10, OR7E148P, OR7E35P, RP11-66N5.2, MTND4P13, TUBB4BP7, RPS20P35, CTD-2561J22.2, ADRB1, RHD, OPRK1, DDX6P2, CCNDBP1, RP11-114M5.1, PDIK1L, MYADML, AC010733.5, GTF2IRD2P1, RP4-775C13.1, OR7E21P, NIFKP4, CFAP53,
RP11-532L16.1, IMPDH1P6, RP11-309P22.1, RP11-364M6.1, RHOXF2B, RP11-883G10.1, TBR1, CT55, AC019097.7, SPMIP2, SHCBP1L, ZNF849P, IFNL3P1, HNRNPA1P28, RPS3AP5, PPP1R2B, KIAA0825, TSPYL1, RP5-994D16.11, RPL23AP19, RP11-608O8.2, TPT1P12, RNASEH2B, FZD3, TEX56P,
YWHAQP7, ZNF519P3, RP11-342F17.2, RP11-354K4.1, ALG14, SALL3, PSG2, ST13P3, CD47, SYCP3, HNRNPA1P47, DPPA4, RPL7P36, NT5C3AP1, RAB12, ZNF733P, TPM4P1, CIBAR1P1, PCNX2, YWHAZP3, RPL6P21, NAP1L1P2, NPM1P11, RP4-673D20.6, RP4-791C19.1,
FAM110D, RP1-292B18.1, RPL5P14, SULT1A1, STAR, SLC13A1, WNT3, GAN, RP11-494M8.1, CNKSR2, SVIL2P, HMGB3P14, RP11-451G4.2, HNRNPA1P23, FMR1, TMEM239, KB-1980E6.2, GDPGP1, BROX, KLHL34, HMGB3P5, SERBP1P1, ZNF680P1, ZNF652, RP11-613H2.2,
MYO3B, RP11-359H18.2, BNIP3P8, PGBD4, GPLD1, RP11-163G10.2, MIR9-1HG, RP11-349N19.2, RP11-473P24.2, ZNF98, GSTA9P, CNR2, MS4A10, DLX6, RPS6P21, ZNF688, ZNF736P1Y, MTND5P29, USF1, AICDA, RP11-383G6.4, ELAVL3, TMPRSS11B, KXD1, RP11-345I18.4,
CSRP3, RP11-21G15.1, CNDP1, SLC26A4, FGF18, CCT8P1, SRGAP2B, CACNG2, RP11-39C10.1, RP1-34L19.1, PMS2P5, GPATCH2, SLC30A7, CDR1, ZNF107, AC015688.3, TADA1, SCRG1, EDA, TDRD6, ROR1, NMD3P1, EPM2A, PGK1P2, SYCP1
